# WAY-272130

Organism: Homo sapiens
Source: Probes & Drugs

Targets (4):
- AMPC: biochemical pActivity 5.5
- KMT2A (lysine methyltransferase 2A): biochemical pActivity 4.5
- MEN1 (menin 1): biochemical pActivity 4.5
- HSD17B10 (hydroxysteroid 17-beta dehydrogenase 10): biochemical pActivity 4.4
